cellular oxidant detoxification
Mus musculus, Gene Ontology annotations

Any process carried out at the cellular level that reduces or removes the toxicity superoxide radicals or hydrogen peroxide.

Identifier: GO:0098869
Parent terms: is a cellular detoxification
Child terms with annotated genes: removal of superoxide radicals (16); cellular detoxification of hydrogen peroxide (2)
Aspect: biological process
Evidence codes: IEA electronic annotation; ISO sequence orthology; ISS sequence or structural similarity

Genes annotated directly (7):
- Ambp (alpha 1 microglobulin/bikunin precursor): involved in, ISO
- Nnt (nicotinamide nucleotide transhydrogenase): involved in, ISO
- Prdx6 (peroxiredoxin 6): involved in, IEA; ISO
- Prdx6b (peroxiredoxin 6B): involved in, IEA; ISO
- Selenot (selenoprotein T): involved in, ISS; ISO; IEA
- Sesn1 (sestrin 1): involved in, ISS; IEA; ISO
- Sesn2 (sestrin 2): involved in, ISS; IEA; ISO

Genes annotated directly: involved in, IEA (60):
Alox5ap, Apoe, Apom, Clic1, Cp, Duox2, Epx, Fabp1, Gpx1, Gpx2, Gpx3, Gpx4, Gpx5, Gpx6, Gpx7, Gpx8, Gsr, Gsta1, Gsta2, Gsta3, Gsta5, Gstk1, Gstm5, Gstm7, Gsto1,
Gsto2, Gstp1, Gstp2, Gstp3, Gstt1, Gstt2, Hba-a1, Hbb-b1, Hbb-b2, Hbb-bh2, Lpo, Ltc4s, Mgst1, Mgst2, Mgst3, Nxn, Prdx3, Prdx4, Prdx5, Prxl2a, Ptges, Ptgs1, Ptgs2, Pxdn, Selenos,
Srxn1, Tpo, Trp53inp1, Txndc17, Txndc2, Txnrd1, Txnrd2, Txnrd3, Ubiad1, Upk3bl

Further genes annotated to more specific terms (18):
Prdx1 Park7 Nqo1 Sod1 Cygb Nos3 Sod2 Txn1 Sod3 Apoa4 Atp7a Mt3 Cat Fancc Mb Ccs Mpo Prdx2
